FOXP2
Homo sapiens, miEAA, NPInter mature

microRNAs (104):
hsa-miR-513b-5p, hsa-miR-943, hsa-miR-381-3p, hsa-miR-499a-3p, hsa-miR-582-3p, hsa-miR-141-3p, hsa-miR-130a-3p, hsa-miR-3156-5p, hsa-miR-1267, hsa-miR-1301-3p, hsa-miR-365a-3p, hsa-miR-19b-1-5p, hsa-miR-4263, hsa-miR-488-3p, hsa-miR-4295, hsa-miR-548x-3p, hsa-miR-452-3p, hsa-miR-200a-3p, hsa-miR-520f-3p, hsa-miR-29c-3p, hsa-miR-195-3p, hsa-miR-202-3p, hsa-miR-548d-3p, hsa-miR-302b-3p, hsa-miR-15a-3p,
hsa-miR-382-3p, hsa-miR-424-3p, hsa-miR-10a-3p, hsa-miR-545-3p, hsa-miR-19a-3p, hsa-miR-548q, hsa-miR-6838-5p, hsa-miR-3529-5p, hsa-miR-892c-3p, hsa-miR-302c-3p, hsa-miR-4289, hsa-miR-21-3p, hsa-miR-196a-3p, hsa-miR-3065-3p, hsa-miR-125b-2-3p, hsa-miR-3120-3p, hsa-miR-31-3p, hsa-miR-497-3p, hsa-miR-1226-3p, hsa-miR-576-3p, hsa-miR-16-1-3p, hsa-miR-1914-3p, hsa-miR-365b-3p, hsa-miR-495-3p, hsa-miR-379-3p,
hsa-miR-1251-5p, hsa-miR-892a, hsa-miR-4282, hsa-miR-624-3p, hsa-miR-636, hsa-miR-33a-3p, hsa-miR-570-3p, hsa-miR-1911-3p, hsa-miR-1207-3p, hsa-miR-4266, hsa-miR-98-5p, hsa-miR-3143, hsa-miR-4676-3p, hsa-miR-154-3p, hsa-miR-155-3p, hsa-miR-3137, hsa-miR-19b-2-5p, hsa-miR-190a-5p, hsa-miR-300, hsa-miR-130b-3p, hsa-miR-3173-3p, hsa-miR-26b-3p, hsa-miR-634, hsa-miR-483-3p, hsa-miR-138-1-3p,
hsa-miR-190b-5p, hsa-miR-129-2-3p, hsa-miR-129-5p, hsa-miR-449b-3p, hsa-miR-9-3p, hsa-miR-3128, hsa-miR-218-1-3p, hsa-miR-527, hsa-miR-454-3p, hsa-miR-302d-3p, hsa-miR-105-3p, hsa-miR-338-3p, hsa-miR-29b-2-5p, hsa-miR-301b-3p, hsa-miR-148b-3p, hsa-miR-758-3p, hsa-miR-301a-3p, hsa-miR-3184-3p, hsa-miR-367-3p, hsa-miR-136-3p, hsa-miR-374a-3p, hsa-miR-518a-3p, hsa-miR-34a-3p, hsa-miR-4782-5p, hsa-miR-3163,
hsa-miR-4327, hsa-miR-630, hsa-miR-15b-3p, hsa-miR-455-3p
